Organism: Mus musculus
Source: Rat Genome Database disease ontology annotations
Evidence codes: IAGP association of genotype and phenotype; IMP mutant phenotype; ISO sequence orthology

Genes annotated directly (2):
- Ror2 (receptor tyrosine kinase-like orphan receptor 2): IAGP from MouseDO; IMP PMID:14745966; IMP PMID:18353862; 4 more
- Prickle1 (prickle planar cell polarity protein 1): IAGP from MouseDO

Disease: autosomal recessive Robinow syndrome
A Robinow syndrome characterized by autosomal recessive inheritance of severe skeletal dysplasia characterized by dysmorphic facial features, including frontal bossing, hypertelorism, and broad nose, short-limbed dwarfism, vertebral segmentation, and genital hypoplasia that has material basis in homozygous or compound heterozygous mutations in the ROR2 gene on chromosome 9q22.
Identifier: DOID:0060764
Synonyms: costovertebral segmentation defect-mesomelia syndrome; COSTOVERTEBRAL SEGMENTATION DEFECT WITH MESOMELIA; RRS
Parent terms: is a autosomal recessive disease; is a Robinow syndrome; is a Maxillofacial Abnormalities
